GO term: centrosome separation
Species: Gallus gallus
Database: Gene Ontology annotations
Description: The process in which duplicated centrosome components move away from each other. The centriole pair within each centrosome becomes part of a separate microtubule organizing center that nucleates a radial array of microtubules called an aster. The two asters move to opposite sides of the nucleus to form the two poles of the mitotic spindle.
Identifier: GO:0051299
Parent terms: is a cell cycle process; part of centrosome cycle
Child terms with annotated genes: mitotic centrosome separation (4)
Aspect: biological process
Evidence codes: IEA electronic annotation

Genes annotated directly (1):
- NEK2 (NIMA related kinase 2): involved in, IEA

Further genes annotated to more specific terms (4):
AURKB, NDE1, NDEL1, NUP62CL
